TECTA (Homo sapiens): relations recorded in MSigDB transcription factor motif sets

TECTA has its expression controlled by FOXD1; HOXA4; LEF1; LHX3; NKX2-1; NR3C1; ONECUT1; PAX4; PBX1; PGR; SRY; TCF3; TP53; VSX1; ZEB1; ZHX2; ZNF384.